GO term: pre-snoRNP complex
Species: Macaca mulatta
Database: Gene Ontology annotations
Description: A ribonucleoprotein complex that contains a precursor small nucleolar RNA (pre-snoRNA) and associated proteins, and forms during small nucleolar ribonucleoprotein complex (snoRNP) assembly. Pre-snoRNP complexes may contain proteins not found in the corresponding mature snoRNP complexes.
Identifier: GO:0070761
Synonyms: pre-small nucleolar ribonucleoprotein complex
Parent terms: is a ribonucleoprotein complex
Aspect: cellular component
Evidence codes: IBA biological aspect of ancestor; IEA electronic annotation

Genes annotated directly (3):
- A0A1D5R8E6: part of, IBA
- ZNHIT6 (zinc finger HIT-type containing 6): part of, IBA; IEA
- ZNHIT3 (zinc finger HIT-type containing 3): part of, IBA

Genes annotated directly: part of, IEA (4):
NOP56, NOP58, NUFIP1, PIH1D1
